# benign neonatal seizures

Organism: Drosophila melanogaster
Source: Alliance of Genome Resources disease annotations
Evidence codes: IEA electronic annotation

A neonatal period electroclinical syndrome that is characterized by tonic-clonic seizures in newborns occurring within the first seven days of life and ceasing within the first 15 weeks of life and has material basis in autosomal dominant inheritance of voltage-gated potassium channels or a chromosomal inversion.

Associated genes (2):
- Atpalpha (Na pump alpha subunit): implicated via orthology, IEA based on ATP1A2 (Hsa)
- KCNQ (KCNQ potassium channel): implicated via orthology, IEA based on KCNQ2 (Hsa), KCNQ3 (Hsa), Kcnq2 (Mmu), Kcnq3 (Mmu)

Identifier: DOID:14264
Synonyms: benign neonatal convulsion; benign neonatal convulsions; Benign Neonatal Epilepsies; benign neonatal epilepsy; Benign Neonatal-Infantile Epilepsies; Benign Neonatal-Infantile Epilepsy
Parent terms: is a neonatal period electroclinical syndrome; is a Infant, Newborn, Diseases
